Organism: Homo sapiens
Source: Probes & Drugs

Targets (69):
- ABCB1 (ATP binding cassette subfamily B member 1): cellular pActivity 6.11
- ABCB11 (ATP binding cassette subfamily B member 11): biochemical pActivity 4.72
- ACHE (acetylcholinesterase (Yt blood group)): biochemical pActivity 4.96
- ADORA3 (adenosine A3 receptor): biochemical pActivity 5.16
- ADRA1A (adrenoceptor alpha 1A): biochemical pActivity 7.24
- ADRA1B (adrenoceptor alpha 1B): biochemical pActivity 7.24
- ADRA1D (adrenoceptor alpha 1D): biochemical pActivity 7.24
- ADRA2A (adrenoceptor alpha 2A): antagonist; biochemical pActivity 6.86; cellular pActivity 5.98
- ADRA2B (adrenoceptor alpha 2B): antagonist; biochemical pActivity 6.24
- ADRA2C (adrenoceptor alpha 2C): other, antagonist; biochemical pActivity 7.0
- ADRB1 (adrenoceptor beta 1): biochemical pActivity 6.14
- ADRB2 (adrenoceptor beta 2): biochemical pActivity 6.02
- ADRB3 (adrenoceptor beta 3): biochemical pActivity 5.17
- AGTR1 (angiotensin II receptor type 1): biochemical pActivity 6.0
- AR (androgen receptor): biochemical pActivity 5.16
- AVPR1A (arginine vasopressin receptor 1A): biochemical pActivity 5.6
- CHRM1 (cholinergic receptor muscarinic 1): biochemical pActivity 5.17; cellular pActivity 5.6
- CHRM2 (cholinergic receptor muscarinic 2): biochemical pActivity 5.25
- CHRM3 (cholinergic receptor muscarinic 3): biochemical pActivity 5.33
- CHRM4 (cholinergic receptor muscarinic 4): biochemical pActivity 5.82
- CHRM5 (cholinergic receptor muscarinic 5): biochemical pActivity 5.63
- DRD1 (dopamine receptor D1): partial agonist, antagonist; biochemical pActivity 5.97; cellular pActivity 5.9
- DRD2 (dopamine receptor D2): antagonist, partial agonist; biochemical pActivity 8.26; cellular pActivity 8.35; drug target
- DRD3 (dopamine receptor D3): partial agonist, antagonist; biochemical pActivity 8.01; cellular pActivity 8.4
- DRD4 (dopamine receptor D4): partial agonist, antagonist; biochemical pActivity 6.34; cellular pActivity 7.04
- DRD5 (dopamine receptor D5): partial agonist, antagonist; biochemical pActivity 5.98; cellular pActivity 5.8
- ESR1 (estrogen receptor 1): biochemical pActivity 4.57
- GAA (alpha glucosidase): biochemical pActivity 5.75
- GHSR (growth hormone secretagogue receptor): biochemical pActivity 4.92
- GRIN1 (glutamate ionotropic receptor NMDA type subunit 1): biochemical pActivity 5.4
- H1-0 (H1.0 linker histone): biochemical pActivity 7.55
- HRH1 (histamine receptor H1): antagonist; biochemical pActivity 7.5; cellular pActivity 6.65
- HRH2 (histamine receptor H2): biochemical pActivity 5.66
- HRH3 (histamine receptor H3): biochemical pActivity 5.17
- HTR1A (5-hydroxytryptamine receptor 1A): partial agonist; biochemical pActivity 8.2; cellular pActivity 8.04
- HTR1B (5-hydroxytryptamine receptor 1B): agonist, antagonist; biochemical pActivity 6.1
- HTR1D (5-hydroxytryptamine receptor 1D): agonist, antagonist; biochemical pActivity 7.2
- HTR1E (5-hydroxytryptamine receptor 1E): antagonist; biochemical pActivity 5.1
- HTR2A (5-hydroxytryptamine receptor 2A): antagonist, partial agonist; biochemical pActivity 7.8; cellular pActivity 7.68; drug target
- HTR2B (5-hydroxytryptamine receptor 2B): inverse agonist; biochemical pActivity 8.55; cellular pActivity 7.93
- HTR2C (5-hydroxytryptamine receptor 2C): antagonist, partial agonist; biochemical pActivity 7.6; cellular pActivity 7.48
- HTR3A (5-hydroxytryptamine receptor 3A): antagonist; biochemical pActivity 5.28
- HTR3B (5-hydroxytryptamine receptor 3B): cellular pActivity 6.3
- HTR3C (5-hydroxytryptamine receptor 3C): cellular pActivity 6.3
- HTR3D (5-hydroxytryptamine receptor 3D): cellular pActivity 6.3
- HTR3E (5-hydroxytryptamine receptor 3E): cellular pActivity 6.3
- HTR5A (5-hydroxytryptamine receptor 5A): biochemical pActivity 6.0
- HTR6 (5-hydroxytryptamine receptor 6): antagonist; biochemical pActivity 6.5; cellular pActivity 6.7
- HTR7 (5-hydroxytryptamine receptor 7): antagonist, partial agonist; biochemical pActivity 7.92; cellular pActivity 7.58
- KCNH2 (potassium voltage-gated channel subfamily H member 2): biochemical pActivity 6.09; cellular pActivity 6.02
- KMT2A (lysine methyltransferase 2A): biochemical pActivity 4.85
- MAOA (monoamine oxidase A): biochemical pActivity 5.1
- MAPT (microtubule associated protein tau): biochemical pActivity 4.95
- MEN1 (menin 1): biochemical pActivity 4.85
- MLNR (motilin receptor): biochemical pActivity 5.08
- NPSR1 (neuropeptide S receptor 1): biochemical pActivity 4.9
- OPRK1 (opioid receptor kappa 1): biochemical pActivity 4.75
- OPRM1 (opioid receptor mu 1): biochemical pActivity 4.93
- PDE3A (phosphodiesterase 3A): biochemical pActivity 4.97
- PGR (progesterone receptor): biochemical pActivity 4.82
- PRKCG (protein kinase C gamma): biochemical pActivity 5.1
- PTGS1 (prostaglandin-endoperoxide synthase 1): biochemical pActivity 4.75
- RORC (RAR related orphan receptor C): biochemical pActivity 6.15
- SLC18A2 (solute carrier family 18 member A2): biochemical pActivity 8.18
- SLC6A2 (solute carrier family 6 member 2): biochemical pActivity 5.53
- SLC6A3 (solute carrier family 6 member 3): modulator; biochemical pActivity 6.0
- SLC6A4 (solute carrier family 6 member 4): modulator; biochemical pActivity 6.62; cellular pActivity 6.74
- TACR1 (tachykinin receptor 1): biochemical pActivity 5.06
- TBXA2R (thromboxane A2 receptor): cellular pActivity 5.6

Compound: ARIPIPRAZOLE
